GO term: positive regulation of B cell activation
Species: Homo sapiens
Database: Gene Ontology annotations
Description: Any process that activates or increases the frequency, rate or extent of B cell activation.
Identifier: GO:0050871
Synonyms: positive regulation of B lymphocyte activation; positive regulation of B-cell activation; positive regulation of B-lymphocyte activation; up regulation of B cell activation; up-regulation of B cell activation; upregulation of B cell activation
Parent terms: is a regulation of B cell activation; is a positive regulation of lymphocyte activation
Regulates: positively regulates B cell activation
Child terms with annotated genes: positive regulation of B cell proliferation (35); B cell costimulation (2); positive regulation of B cell differentiation (12); positive regulation of isotype switching (19)
Aspect: biological process
Evidence codes: IDA direct assay; IEA electronic annotation; IMP mutant phenotype; ISS sequence or structural similarity

Genes annotated directly (8):
- CD81 (CD81 molecule): involved in, IEA
- TLR9 (toll like receptor 9): involved in, IDA PMID:23857366
- AKIRIN2 (akirin 2): involved in, IEA
- IL6 (interleukin 6): involved in, IDA PMID:3491322
- NOD2 (nucleotide binding oligomerization domain containing 2): involved in, IDA PMID:20844241
- SH3KBP1 (SH3 domain containing kinase binding protein 1): involved in, IMP PMID:29636373
- TNFSF4 (TNF superfamily member 4): involved in, ISS
- TNIP2 (TNFAIP3 interacting protein 2): involved in, ISS; IEA

Further genes annotated to more specific terms (56):
TGFB1, IL10, TNFRSF13C, BMI1, IL21, IL5, TNFSF13B, XBP1, RIF1, PMS2, MAD2L2, EPHB2, KMT5C, SPI1, BTK, CD38, CLCF1, TCF3, IL13, BCL2, PTPRC, MEF2C, MSH2, GPR183, DDRGK1,
PAXIP1, NCKAP1L, CD74, INPP5D, SHLD1, MMP14, TNFRSF4, IRS2, CD320, PCID2, MIF, FCRL3, SHLD3, IL7, KMT5B, CD27, PRLR, TNFSF13, IL4, CHRNB2, TP53BP1, IL2, HMCES, SASH3, TIRAP,
MLH1, SYK, SHLD2, VAV3, NFATC2, TFRC
